Organism: Saccharomyces cerevisiae S288C
Source: Gene Ontology annotations
Aspect: biological process
Evidence codes: IMP mutant phenotype

Genes annotated directly (1):
- HNM1 (Hnm1p): involved in, IMP PMID:16487344

GO term: glycine betaine transport
The directed movement of glycine betaine, N-trimethylglycine, into, out of or within a cell, or between cells, by means of some agent such as a transporter or pore.
Identifier: GO:0031460
Synonyms: N-trimethylglycine transport
Parent terms: is a amino-acid betaine transport
